Organism: Homo sapiens
Source: Gene Ontology annotations
Aspect: molecular function
Further genes annotated only to more specific terms: 1892
Evidence codes: IEA electronic annotation; IPI physical interaction

Genes annotated directly (2):
- ATP4B (ATPase H+/K+ transporting subunit beta): contributes to, IEA
- PDE4D (phosphodiesterase 4D): enables, IPI with rolipram PMID:9371713

Genes annotated directly: enables, IEA (6):
APRT, SLC6A3, RARA, CYP4B1, NME2, CHRNA2

GO term: heterocyclic compound binding
Binding to heterocyclic compound.
Identifier: GO:1901363
Parent terms: is a small molecule binding
Child terms with annotated genes: nucleotide binding (1759); nucleoside binding (8); nucleobase binding (4); folic acid binding (10); vitamin E binding (4); biotin binding (5); cocaine binding (2); thiamine binding (1); thiamine pyrophosphate binding (8); L-ascorbic acid binding (17); cobalamin binding (7); serotonin binding (10); vitamin B6 binding (57); ADP-D-ribose binding (3); coenzyme A binding (4); acyl-CoA binding (19); leptomycin B binding (1); riboflavin binding (1); enterobactin binding (2)
